microRNA set: Rmnd5a
Species: Mus musculus
Database: miEAA, miRTarBase mature

microRNAs (8):
- mmu-miR-21a-5p
- mmu-miR-30e-5p
- mmu-miR-324-3p
- mmu-miR-3475-3p
- mmu-miR-466q
- mmu-miR-5114
- mmu-miR-5133
- mmu-miR-590-5p
